# MLLT3

Organism: Homo sapiens
Source: miEAA, TransmiR Transcription factors precursor

microRNAs (4):
- hsa-mir-10396a
- hsa-mir-4485
- hsa-mir-663a
- hsa-mir-3648-2
